# beta thalassemia/hemoglobin e disease

Organism: Homo sapiens
Source: Harmonizome dataset GAD Gene-Disease Associations
Set type: disease
Association: gene-disease associations curated from genetic association studies
Measurement: genetic association by data aggregation from genome-wide association and other genetic association studies

disease cluster belonging to disease group hematological (Genetic Association Database)

Genes (8):
- BCL11A (BCL11 transcription factor A)
- HBBP1 (hemoglobin subunit beta pseudogene 1)
- HBD (hemoglobin subunit delta)
- HBE1 (hemoglobin subunit epsilon 1)
- HBG1 (hemoglobin subunit gamma 1)
- HBG2 (hemoglobin subunit gamma 2)
- HBS1L (HBS1 like translational GTPase)
- MYB (MYB proto-oncogene, transcription factor)
